canalicular bile acid transmembrane transporter activity
Bos taurus, Gene Ontology annotations

The directed movement of bile acid and bile salts out of a hepatocyte and into the bile canaliculus by means of an agent such as a transporter or pore. Bile canaliculi are the thin tubes formed by hepatocyte membranes. Bile acids are any of a group of steroid carboxylic acids occurring in bile, where they are present as the sodium salts of their amides with glycine or taurine.

Identifier: GO:0015126
Parent terms: is a bile acid transmembrane transporter activity
Aspect: molecular function
Evidence codes: IEA electronic annotation

Genes annotated directly (1):
- ABCB11 (ATP binding cassette subfamily B member 11): enables, IEA
